GO0005905 coated pit
Rattus norvegicus, miEAA, miRWalk GO mature

microRNAs (3):
- rno-miR-1-3p
- rno-miR-133b-3p
- rno-miR-133a-3p
